GO term: positive regulation of NK T cell differentiation
Species: Rattus norvegicus
Database: Gene Ontology annotations
Description: Any process that activates or increases the frequency, rate or extent of natural killer T cell differentiation.
Identifier: GO:0051138
Synonyms: positive regulation of natural killer T cell differentiation; positive regulation of natural T cell differentiation; positive regulation of NK T lymphocyte differentiation; positive regulation of NK T-cell differentiation; positive regulation of NK T-lymphocyte differentiation; positive regulation of NKT cell differentiation
Parent terms: is a positive regulation of alpha-beta T cell differentiation; is a regulation of NK T cell differentiation
Regulates: positively regulates NK T cell differentiation
Aspect: biological process
Evidence codes: IEA electronic annotation; ISO sequence orthology

Genes annotated directly (1):
- Zbtb16 (zinc finger and BTB domain containing 16): involved in, IEA

Genes annotated directly: acts upstream of or within, ISO (5):
Ap3d1, Tgfbr2, Ikzf1, Ap3b1, Cd1d1
